Factor: SET1 (histone methyltransferase SET1)
Species: Saccharomyces cerevisiae
Database: ChIP-Atlas target genes
Method: ChIP-seq peaks within 5 kb of the transcription start site, averaged over public experiments; at most 1,000 genes are listed

Genes ranked by mean peak score (180):
YLR154C-G, TAR1, YLR162W, YLR161W, YLR159W, YLR159C-A, YLR157C-C, YLR156W, YLR156C-A, YLR154C-H, SHH4, RRT15, PUS5, MAS1, ASP3-4, ASP3-3, ASP3-2, ASP3-1, RNH203, XKS1, TDH3, PDX1, HIP1, CRH1, TKL2,
TEF2, TEF1, MUD1, LYS2, GRS1, CBP6, YLR358C, TAL1, RSC2, ILV5, BUD8, ATG33, UTR5, SPF1, RAD23, MTC7, MCM3, HYP2, ANP1, YNG1, SLD7, RPL3, MSA1, LPL1, CYT1,
CYC1, CKA2, PHM7, MPD2, MHF1, DUF1, ADH1, YPR078C, OPY2, MRL1, MDM36, GRS2, DIM1, DIB1, YHR175W-A, YHR173C, SPC97, FMO1, ENO2, ENO1, CTR2, YIL055C, YIL054W, RPL34B, PCL7,
MMF1, GPP1, DFG10, NFG1, TRX1, STU2, RIC1, PDC1, AFB1, TDH2, SUI2, SPC1, POL31, MHO1, MET3, YLR108C, HOG1, CCW12, AHP1, TOA2, MSN4, MPE1, FBA1, BLI1, TBF1,
TAF14, SPO19, RPL5, RDS2, ODC1, COX11, YHB1, SPG1, PHO81, MIC26, YOR365C, SCP1, RPS12, RAD17, MRS6, YLR046C, YEF1, UTR4, UTR2, UBC6, GDA1, CYC7, SRP102, RSM22, RPS27A,
MCR1, GPM1, DBR1, YER138W-A, VMR1, SBP1, RPL8A, RPL7A, NFS1, LEU2, IMD2, GUT1, GOS1, ECM29, DCC1, BUD3, CAL4, SCS22, RPL32, ROX3, MRP21, MAP2, AVT5, YGL007C-A, YGL006W-A,
PMC1, PMA1, LEU1, ACS2, VPS73, SEH1, RPL28, RPL27A, MLC1, LSG1, ARC1, YAL037W, YAL037C-A, RBG1, FUN12, CYC3, CLN3, CDC19, RPS2, NAB2, MON1, GPG1, YBR090C, TIM12, RFC5,
POL30, PHO5, PHO3, PBY1, NHP6B
